Organism: Homo sapiens
Source: Enrichr library Rummagene signatures
Set type: gene sets mined from supplementary tables of open-access papers
Resource: https://rummagene.com/

Labelled up (195):
CDK4, TRADD, PLSCR1, CKS2, PGGHG, RSAD2, TCL1A, HM13, TMEM250, H1-2, TRMT112, HLA-DRB4, SOCS3, IGLL1, APOBEC3G, ACP5, MRPS34, SP140L, IFIT1, NIT2, SAMD9L, FKBP2, MYCBP, ATP6V1D, ROMO1,
HSH2D, MZB1, LGALS3BP, TXNDC15, IFI44L, NPDC1, CMC1, HLA-DRB5, SKA2, CD8B2, IFITM2, PTGER2, MYO15B, SEC11C, STT3A, APOBEC3B, MX1, EAF2, CD8B, REC8, COPB2, GBP3, UBE2S, ITM2C, SLC25A20,
SDF2L1, PSME2, GBP1, DYNLL1, RAB10, LGALS9, IFI27, GZMK, UBE2L6, PARP9, PRDX4, MT1X, NDUFB6, APOBEC3F, PATL2, ISG15, TYMP, IFI27L2, STAT1, IGLL5, CRELD2, SP140, NAA38, GZMA, NOP10,
DTX3L, OAS1, CISH, YIF1A, SPATS2L, GALM, USP41P, IFITM3, HERC6, CDK2AP2, LGALS9C, LMAN2, IFI44, PHPT1, IFI27L1, TXNDC17, ADA, RRM2, TMEM259, RGS1, DDX60, IMMP1L, TIGIT, OASL, JCHAIN,
SLAMF7, PMAIP1, LMAN1, FBXO6, TCIRG1, CCDC85B, TRIM69, APOBEC3H, HBE1, COA3, HLA-DRB1, CHMP5, ECH1, SLC25A11, IDH2, APOBEC3D, CXXC5, MLEC, TMEM35B, ZBP1, PDLIM1, IFIT3, GBP2, JPT1, ERGIC2,
PTTG2, SIT1, SEM1, OAS2, TXNRD2, PTTG1, USP18, DRAP1, PLPP5, TNFSF10, EXOSC5, LAMP3, NT5C3A, SSR3, SELENOH, ENO3, MCM4, NKG7, CD79B, MT2A, EPSTI1, TXNDC5, RPS4X, TRIM14, FABP5P3,
DCTPP1, CHST12, LY6E, BST2, NDUFS7, IFIT1B, TAPBPL, PSMA5, DPY30, SFT2D1, SPCS2, UNC93B1, CMPK2, IFITM1, CLPTM1L, TMEM208, STAT2, IFI35, NUDT2, PTTG3P, LAG3, ISG20, SOCS2, LGALS9B, CASP1,
NDUFS6, IRF7, LAP3, HELZ2, PRPS2, MX2, EIF2AK2, FABP5, HAPLN3, BEX3, PARP12, ICAM2, ZCRB1, WARS1, OAS3, GPR171, LPAR6, HLA-DRB3, CD38, RIGI

Gene list: PMC4636226-pone.0141171.s004.xls-Genes UP mRNA-Unnamed 24
Study: PMC4636226
